GO term: sterol sensor activity
Species: Homo sapiens
Database: Gene Ontology annotations
Description: Binding to and responding, e.g. by conformational change, to changes in the cellular level of a sterol.
Identifier: GO:0032935
Synonyms: sterol sensing activity
Parent terms: is a lipid sensor activity
Aspect: molecular function
Evidence codes: IDA direct assay

Genes annotated directly (5):
- RAB7A (RAB7A, member RAS oncogene family): contributes to, IDA (part of cholesterol homeostasis; part of lysosome to ER cholesterol transport; occurs in endosome membrane) PMID:19564404
- SLC38A9 (solute carrier family 38 member 9): enables, IDA PMID:28336668
- OSBPL1A (oxysterol binding protein like 1A): enables, IDA (part of cholesterol homeostasis; part of lysosome to ER cholesterol transport; occurs in endoplasmic reticulum-endosome membrane contact site; directly positively regulates sterol sensor activity) PMID:19564404
- RILP (Rab interacting lysosomal protein): contributes to, IDA (part of cholesterol homeostasis; part of lysosome to ER cholesterol transport; occurs in endosome membrane) PMID:19564404
- DCTN1 (dynactin subunit 1): contributes to, IDA (part of cholesterol homeostasis; part of lysosome to ER cholesterol transport; occurs in endosome membrane) PMID:19564404
